vesicle fusion
Caenorhabditis elegans, Gene Ontology annotations

Fusion of the membrane of a transport vesicle with its target membrane.

Identifier: GO:0006906
Parent terms: is a vesicle organization; is a organelle membrane fusion; part of vesicle-mediated transport
Child terms with annotated genes: endosomal vesicle fusion (2); vesicle fusion with Golgi apparatus (5); autophagosome-lysosome fusion (2); phagosome-lysosome fusion (5); vesicle fusion to plasma membrane (3)
Aspect: biological process
Evidence codes: IBA biological aspect of ancestor

Genes annotated directly: involved in, IBA (21):
gos-28 memb-1 memb-2 snb-1 snb-2 snb-5 snb-6 snb-7 snt-4 snt-6 syx-16 syx-17 syx-2 syx-3 syx-4 syx-5 syx-7 T27E4.1 unc-64 vamp-7 vamp-8

Further genes annotated to more specific terms (17):
- snx-6 (PX domain-containing protein;Sorting nexin/Vps5-like C-terminal domain-containing protein)
- vps-41 (Vacuolar protein sorting-associated protein 41 homolog)
- uso-1 (Uso1_p115_head domain-containing protein)
- vti-1 (t-SNARE coiled-coil homology domain-containing protein)
- snx-1 (PX domain-containing protein)
- vps-18 (Vacuolar protein sorting-associated protein 18 homolog)
- snap-29 (Soluble NSF attachment protein 29)
- vps-8 (Vacuolar protein sorting-associated protein 8 central domain-containing protein;Vps8 domain-containing protein)
- lst-4 (PX domain-containing protein;Sorting nexin lst-4)
- sec-22 (Vesicle-trafficking protein SEC22b)
- aex-4 (t-SNARE protein aex-4)
- F32D8.14 (Protein YIPF)
- rab-7 (Ras-related protein Rab-7a)
- epg-5 (Ectopic P granules protein 5)
- Y60A3A.19 (Protein YIPF)
- ykt-6 (synaptobrevin family protein)
- ric-4 (Synaptosomal-associated protein)
